Organism: Homo sapiens
Source: Harmonizome dataset HMDB Metabolites of Enzymes
Set type: metabolite
Association: protein-metabolite associations by manual literature curation
Measurement: association by literature curation

Genes (34):
LIPA, CEL, CES1, MTTP, PLB1, CETP, MGLL, P4HB, PNPLA4, APOA4, CPT2, APOB, DGAT2, APOC3, CD36, PNPLA3, LPL, APOA1, LIPG, MOGAT3, APOA5, SLC27A1, PNLIP, PNLIPRP1, APOE,
DGAT1, CPT1A, LIPC, LIPF, PNLIPRP2, CPT1B, LIPE, MOGAT1, MOGAT2

Gene list: TG(20:1(11Z)/16:1(9Z)/20:4(5Z,8Z,11Z,14Z))
Link: http://www.hmdb.ca/metabolites/HMDB50460
